GO term: interleukin-2 receptor activity
Species: Canis lupus familiaris
Database: Gene Ontology annotations
Description: Combining with interleukin-2 and transmitting the signal from one side of the membrane to the other to initiate a change in cell activity.
Identifier: GO:0004911
Synonyms: IL-2 receptor activity; IL-2R
Parent terms: is a cytokine receptor activity
Aspect: molecular function
Evidence codes: IBA biological aspect of ancestor; IEA electronic annotation

Genes annotated directly (2):
- IL2RA (interleukin 2 receptor subunit alpha): enables, IEA | contributes to, IBA
- IL2RB (interleukin 2 receptor subunit beta): enables, IBA; IEA
